GO term: epinephrine secretion
Species: Gallus gallus
Database: Gene Ontology annotations
Description: The regulated release of epinephrine by a cell. Epinephrine is a catecholamine hormone secreted by the adrenal medulla and a neurotransmitter, released by certain neurons and active in the central nervous system.
Identifier: GO:0048242
Synonyms: adrenaline secretion
Parent terms: is a catecholamine secretion
Aspect: biological process
Evidence codes: IBA biological aspect of ancestor; IMP mutant phenotype

Genes annotated directly (1):
- VIP (vasoactive intestinal peptide): involved in, IMP (occurs in chromaffin cell) PMID:10974664; IBA
